GO term: protein-arginine omega-N symmetric methyltransferase activity
Species: Schizosaccharomyces pombe
Database: Gene Ontology annotations
Description: Catalysis of the addition of a second methyl group to methylated peptidyl-arginine. Methylation is on the terminal nitrogen (omega nitrogen) residue that is not already methylated, resulting in symmetrical peptidyl-N(omega),N'(omega)-dimethyled arginine residues.
Identifier: GO:0035243
Synonyms: protein arginine omega-N symmetric methylase activity; protein arginine omega-N symmetric methyltransferase activity
Parent terms: is a protein-arginine N-methyltransferase activity
Aspect: molecular function
Evidence codes: IBA biological aspect of ancestor; IEA electronic annotation; ISS sequence or structural similarity

Genes annotated directly (1):
- SPOM_SPAC25A8.03C (uncharacterized protein): enables, IEA; ISS; IBA
